# ethyl hydroxybenzoate

Organism: Homo sapiens
Source: DrugCentral

Targets (8):
- ESR2 (estrogen receptor 2): pEC50 5.73; nuclear hormone receptor
- CA2 (carbonic anhydrase 2): pKi 5.32; enzyme
- CA1 (carbonic anhydrase 1): pKi 5.1; enzyme
- CA14 (carbonic anhydrase 14): pKi 5.11; enzyme
- CA7 (carbonic anhydrase 7): pKi 5.06; enzyme
- CA12 (carbonic anhydrase 12): pKi 5.07; enzyme
- ESR1 (estrogen receptor 1): pEC50 4.42; nuclear hormone receptor
- CA9 (carbonic anhydrase 9): pKi 5.09; enzyme
